Organism: Homo sapiens
Source: Enrichr library Rare Diseases AutoRIF Gene Lists
Set type: genes associated with a disease
Resource: https://amp.pharm.mssm.edu/geneshot/

Genes (24):
ANG, BCR, CHM, CTNS, CYP4F2, CYP4F22, CYP4V2, EMB, ERG, EYS, FABP7, FAS, GAN, KARS1, MSC, POLE, REN, RPE, SCD, SRI, TG, TIMP3, UBIAD1, VEGFA

Set: Bietti crystalline corneoretinal dystrophy
